TMK-1
Homo sapiens, Harmonizome dataset COSMIC Cell Line Gene CNV Profiles

Set type: cell line
Association: gene-cell line associations by copy number variation of gene across cell lines
Measurement: copy number variation by microarray

High copy number (367):
ACTR3BP5, LINC00200, SFMBT2, MIR5699, GATA3-AS1, LINC00707, ITIH5, ITIH2, SFTA1P, LINC00710, DIP2C-AS1, PFKFB3, IL15RA, ZMYND11, CELF2-AS2, TUBB8, RBM17, KIN, MIR4671, DIP2C, MIR3155A, PRKCQ, IL2RA, ATP5F1C, PRKCQ-AS1,
MIR3155B, GATA3, LOC399715, TAF3, MIR3123, MANCR, ARL5B, ADARB2-AS1, HSPA14, NMT2, PFKP, LARP4B, IDI2-AS1, FAM107B, KLF6, DCLRE1C, WDR37, MIR1265, PITRM1, VIM, OLAH, CALML3, CALML5, TUBAL3, TMEM236,
AKR1C6P, AKR1E2, FAM171A1, TRDMT1, MEIG1, NSUN6, NET1, ZNF25, ST8SIA6, HACD1, HSD17B7P2, ACBD7, DHTKD1, CCDC3, STAM, PITRM1-AS1, PPIAP30, ZNF37A, PHYH, ST8SIA6-AS1, AKR1C4, AKR1C2, IDI1, IDI2, NUDT5,
AKR1C3, AKR1C1, GDI2, LINC00700, OPTN, UCMA, LOC283070, SEC61A2, CDNF, CDC123, SEPTIN7P9, SUV39H2, PROSER2-AS1, LINC00701, RPP38-DT, RPP38, ZNF438, FBH1, ADARB2, UPF2, MCM10, LOC100129055, AKR1C8, GTPBP4, TASOR2,
PROSER2, LINC00705, CAMK1D, MIR4480, ANKRD16, ZNF33A, UCN3, ECHDC3, MYO3A, MASTL, YME1L1, EXOC8, PTER, MIR3120, RAB18, PRPF18, EGLN1, CUBN, GAD2, LRRC37A6P, DNM3, SKIDA1, FSAF1, MINDY3, BEND7,
EBLN1, DNM3OS, RGS7, SPRTN, RSU1, C1QL3, CCDC7, ACBD5, MIR1915, FRMD4A, GNPAT, ITGA8, SEPHS1, ITGB1, PTCHD3, LOC100130992, FAM238A, APBB1IP, GJD4, SNRPD2P2, THNSL1, ZNF33BP1, ARMC3, MTRNR2L7, SPAG6,
COMMD3, MTPAP, NRP1, LOC100499489, FAM238C, FAM238B, ZNF248, ANKRD26, BMI1, MAP3K8, ABI1, PIP4K2A, ANKRD30A, CUL2, PDSS1, LYZL2, COMMD3-BMI1, FZD8, CREM, PRTFDC1, JCAD, ENKUR, PTF1A, MIR4675, C10orf67,
GPR158-AS1, GPR158, ARHGAP21, NEBL-AS1, NEBL, MSRB2, PLXDC2, CCNY, WAC, LINC00837, PTCHD3P1, LYZL1, ODAD2, WAC-AS1, BAMBI, OTUD1, MIR5586, MKX, MPP7, LINC00838, FAM187B, SCN1B, FXYD5, FXYD3, HPN-AS1,
HPN, FXYD1, GRAMD1A, LGI4, FXYD7, ZNF792, LRP3, SLC7A10, PDCD2L, GARRE1, WDR88, GPATCH1, LSM14A, GPI, LOC400685, SCGB2B3P, SCGB2B2, ZNF181, UBA2, LINC00904, ZNF30, SCGB1B2P, ZNF599, ZNF302, WTIP,
CEBPA, CEBPG, CEBPA-DT, PEPD, PRKAA1, TTC33, RPL37, SNORD72, LOC100506548, CARD6, PLCXD3, C7, MROH2B, PTGER4, C9, RICTOR, EGFLAM-AS4, EGFLAM, EGFLAM-AS2, NUP155, DAB2, WDR70, GDNF-AS1, CPLANE1, LIFR,
MIR3650, GDNF, C6, FYB1, LOC100132356, RIMOC1, GHR, LOC646719, CCL28, FBXO4, NIPBL, ZBTB35, OSMR, HMGCS1, ANXA2R, LOC648987, LOC100506639, OXCT1, LOC153684, C5orf34, TMEM267, PAIP1, MRPS30, SELENOP, CCDC152,
HCN1, FGF10, NNT, LOC340107, KCNK1, MAP3K21, LGALS8-AS1, MIR4427, EDARADD, COA6, PCNX2, LINC00689, DYNC2I1, NCAPG2, VIPR2, ESYT2, NTPCR, KIF5B, MAP10, MTR, MIR1537, GNG4, ARHGAP12, MIR4753, TARBP1,
TBCE, ACTN2, ZEB1-AS1, ZEB1, USP6NL, MRC1, NID1, C1orf105, SIPA1L2, GGPS1, SLC35F3, ERO1B, LYST, LGALS8, CACNB2, B3GALNT2, RBM34, PIGC, MT1HL1, TOMM20, SLC39A12, GPR137B, ASB13, HEATR1, EPC1,
CELF2, SNORA14B, DNAJC1, FASLG, SUCO, MLLT10, DISC2, ARID4B, TSNAX-DISC1, DISC1, LINC00582, LINC00184, TSNAX, RYR2, IRF2BP2, MIR938, MIR604, RNU6-57P, CTAGE4, OR2A1, ARHGEF34P, OR2A9P, OR2A7, ARHGEF5, KIAA1217,
SVIL, MIR603, PARD3, CCAT1, POU5F1B, SNORA40, LSP1P3, CDH6, PRDM9, CDH10, CDH9, PMCHL1, GUSBP1, CDH12, CDH18, MIR1204, PVT1

Low copy number (11):
STK11, SBNO2, RNLS, PTEN, KIF16B, PRKG1, RBMS3, SGCZ, MACROD2, MACROD2-AS1, HCG4B
